Transcription factor: ZNF25 (zinc finger protein 25)
Species: Homo sapiens
Database: ChEA3 tissue library, circulatory
Content: genes co-expressed with the factor in samples of this tissue

Co-expressed genes (300):
ZBTB41, FRS2, IGIP, DTWD1, UGGT2, IFT80, TRPC1, TRIQK, BLTP3B, NEK1, SH3YL1, ZNF528, PYGO1, LNPK, DCUN1D4, FER, OXR1, RUFY3, KDM4C, PRKG1, BTAF1, OSBPL8, DDR2, MAP4K3, MIA3,
RNF170, TUBE1, BMPR1A, RAB11FIP2, ZDHHC17, NR3C1, ZNF441, APLF, ZNF577, GK5, STAM2, SSPN, MLH3, ZNF558, SCRN3, BEND6, PPP1R12A, PURA, HCFC2, LCA5, ZNF470, ZFP28, ARHGAP12, FBXO25, SERINC1,
TBC1D23, MAP9, TMEM47, ABCA9, MTX3, AP4E1, DYRK2, STEAP2, ZNF841, GFPT1, IFT38, PPM1A, RNASEL, CFAP97, PJA2, CFAP44, EMC2, POLK, CLIP4, ZNF717, ZNF605, PDGFRA, ADD3, METTL15, YAP1,
CREBL2, GPR135, CEP120, SLC30A9, ABCA1, FBXO3, MAML2, STXBP5, PIK3C3, CLDN12, NPHP3, NHS, FGF7, NCOA2, DYNC2H1, LMBRD2, TBC1D32, ATAD1, TRIM23, GTPBP10, CCDC91, LGR4, TVP23B, PRDM5, SLC25A46,
IBTK, DMXL1, PRICKLE2, RGPD8, JMY, KCNT2, MAN1A1, BICC1, C10orf53, DZIP3, PEX1, SCFD1, THAP6, ZMYM6, FBXL4, MDFIC, LONRF1, ABCA8, ETFDH, SPEF2, SPIN3, TRPS1, ZHX1, SYNE1, RPGRIP1L,
NR1D2, ZNF148, ZNF594, SAMTOR, CPLANE1, ZNF160, ATXN1, GOPC, PSD3, CYP4V2, WDR5B, VGLL3, TMEM106B, CCDC144BP, UBE3A, MICU3, SLC2A13, PTCD2, ELMOD2, FAM8A1, TTC3P1, SMIM14, CNST, TTLL7, TTC14,
TBL1XR1, BCLAF3, TSNAX, ERCC6L2, MINDY2, RAD50, BLTP1, PHF3, SOCS5, TUT7, CHIC1, RAB23, GXYLT2, ZNF780A, DOCK11, MYO9A, FBXL3, SNX13, VWA8, ZNF12, ZNF626, POLI, ZNF44, BIVM, ANGPTL1,
FBXO32, KCTD18, CYBRD1, USP45, TRIM2, CARF, LHFPL6, BMI1, DTWD2, SPIDR, TCTN1, LPAR1, FAP, IRAK1BP1, PBX1, ALMS1, ZNF548, SAR1A, AZI2, HYCC1, ZNF621, DCAF17, TRPM7, CFH, NF1,
TENT5A, ZBTB38, SECISBP2L, USP33, RNF217, CDK14, TTC39B, EPS8, TBC1D12, NCOA3, MIA2, SLC2A5, RMDN1, UBR2, ZKSCAN8, RP11-12A20.7, CATSPERT, GOLGA8N, RMP64, EPS15, ZNF667, AMMECR1, PPIP5K2, KLHDC2, CLHC1,
VCAN, NBEAL1, TPTEP1, UEVLD, CC2D2A, NHLRC3, MRPS31P5, ZNF354B, ZNF248, ACAP2, EVI5, CREB1, MAPDA, RASA2, ARNT, WHAMMP2, DCAF6, APPL2, COG6, AHR, LRRC58, RYK, MXI1, DAAM1, MON2,
UFL1, TMEM67, RASSF8, ANKRD13C, BEST1, BNIP3L, CPED1, TRAPPC11, BMS1P2, APPL1, CLOCK, UGCG, TMEM39A, VPS54, IL1RAP, S100PBP, MSANTD4, AKAP11, SLC35A3, PTGR2, RPS6KC1, DPH6, RGPD6, ZNF514, NEK7,
CTBS, MTURN, SPAM1, C1GALT1, CALD1, PDXDC2P, SLC39A6, ZNF638, ZSCAN29, CCDC14, ZNF564, PRKAB2, DNAJC10, PTAR1, SCAMP1, HNMT, CCPG1, GOLGB1, MAGI2, EFCAB6, STK3, ZC3H6, HDAC9, RSPH3, METTL6
